Compound: PD231409
Species: Homo sapiens
Database: Probes & Drugs

Targets (4):
- CYP3A4 (cytochrome P450 family 3 subfamily A member 4): biochemical pActivity 4.65
- CYP2C19 (cytochrome P450 family 2 subfamily C member 19): biochemical pActivity 4.75
- KDM4E (lysine demethylase 4E): biochemical pActivity 4.4
- CYP2D6 (cytochrome P450 family 2 subfamily D member 6 (gene/pseudogene)): biochemical pActivity 4.85
